Organism: Mus musculus
Source: Gene Ontology annotations
Aspect: molecular function
Evidence codes: IBA biological aspect of ancestor; IDA direct assay; IEA electronic annotation; ISO sequence orthology; ISS sequence or structural similarity

Genes annotated directly (6):
- Alkbh1 (alkB homolog 1, histone H2A dioxygenase): enables, ISS; IBA; IEA; ISO
- Alkbh3 (alkB homolog 3, alpha-ketoglutarate-dependent dioxygenase): enables, IDA PMID:16174769; IEA; ISO
- Alkbh5: enables, IEA
- Alkbh7 (alkB homolog 7): enables, ISS; ISO
- Fto (FTO alpha-ketoglutarate dependent dioxygenase): enables, IDA PMID:18775698; IEA; ISO
- Jmjd6 (jumonji domain containing 6): enables, ISS; IEA; ISO

Further genes annotated to more specific terms (2):
- Mettl3 (methyltransferase 3, N6-adenosine-methyltransferase complex catalytic subunit)
- Mettl4 (methyltransferase 4, N6-adenosine)

GO term: oxidative RNA demethylase activity
Catalysis of the removal of a methyl group from one or more nucleosides within a RNA molecule involving the oxidation (i.e. electron loss) of one or more atoms.
Identifier: GO:0035515
Synonyms: 2-oxoglutarate-dependent RNA demethylase
Parent terms: is a 2-oxoglutarate-dependent dioxygenase activity; is a demethylase activity; is a catalytic activity, acting on RNA
Child terms with annotated genes: mRNA N1-methyladenosine dioxygenase activity (1); mRNA N6-methyladenosine dioxygenase activity (4); tRNA demethylase activity (3)
